Breast_Gwinn04_16genes
Homo sapiens, GeneSigDB

Table 1: Genes altered following oxythioquinox exposure. Table represents data mined from HuGeneFL microarrays (Affymetrix). All genes selected have a signal log ratio of ñ 0.6 unless otherwise noted. Representative genes for each group were selected based on their function and are shown here. Genes altered in at least two of four cell strains (n = 189); *No accession number was used by Affymetrix. This accession number most closely matches the probe description and sequence

Tissue: Breast
Study organism: Human
Platform: affy_HuGeneFL
Source paper: PMID 15387888, Table1c1

Genes (15):
- RAF1 (Raf-1 proto-oncogene, serine/threonine kinase)
- RARG (retinoic acid receptor gamma)
- RBM39 (RNA binding motif protein 39)
- LMNB1 (lamin B1)
- TGFA (transforming growth factor alpha)
- TPM1 (tropomyosin 1)
- GADD45A (growth arrest and DNA damage inducible alpha)
- FKBP5 (FKBP prolyl isomerase 5)
- BTG2 (BTG anti-proliferation factor 2)
- HNRNPF (heterogeneous nuclear ribonucleoprotein F)
- CXCL2 (C-X-C motif chemokine ligand 2)
- VEGFA (vascular endothelial growth factor A)
- EWSR1 (EWS RNA binding protein 1)
- CEBPD (CCAAT enhancer binding protein delta)
- SUMO1 (small ubiquitin like modifier 1)
